Regulon: AT1G10720 binding targets
Species: Arabidopsis thaliana
Database: Plant Cistrome DAP-seq (O'Malley et al. 2016)
Family: BSD
Product: BSD domain-containing protein
GEO sample: GSM1925153
Assay: DAP-seq on native, methylated leaf genomic DNA
Peaks: 256
Target rule: peak summit from 1,000 bp upstream to 200 bp downstream of the gene start

Genes with a peak near their start (59):
BHLH92 UBC2 YAO AT5G10880 AT1G11440 cpHsc70-2 AT2G01023 AT5G07590 PRF3 DDB1A AT3G02500 SK18 AT2G02750 AT2G24680 AT3G48400 SOL1 SLAH2 AT2G25330 AT4G29980 PCNA1 AT3G58820 DIP2 AT3G17350 ftsh4 AT1G10330
AT3G11770 IMS2 AT3G41979 AT4G08910 AT2G08986 MAC5A AT2G29820 D2HGDH MAC5B AT5G52540 PCNA2 AT1G04645 AT1G54280 RTFL2 AT5G23480 AT2G27200 RTFL15 AT4G18450 GSTF7 HSFA2 AT5G11140 AT3G26510 AT5G55770 AT2G30615 AT5G18970
AT3G50620 AT5G37070 CDC48 AtCDC48B FIB MEE50 AT2G38840 UCNL PDE345
